Organism: Homo sapiens
Source: Human Phenotype Ontology gene annotations

Genes with this phenotype in their diseases (20):
- CEP57 (centrosomal protein 57): mosaic variegated aneuploidy syndrome 2 (OMIM:614114, 2/5)
- KRT5 (keratin 5): Dowling-Degos disease (ORPHA:79145, very rare)
- POGLUT1 (protein O-glucosyltransferase 1): Dowling-Degos disease (ORPHA:79145, very rare)
- APC (APC regulator of Wnt signaling pathway): 5q22 microdeletion syndrome (ORPHA:261584, frequent); familial adenomatous polyposis 1 (OMIM:175100, 2/31); Familial adenomatous polyposis (ORPHA:733, very rare)
- KRT16 (keratin 16): Pachyonychia congenita (ORPHA:2309, frequent)
- KRT17 (keratin 17): pachyonychia congenita 2 (OMIM:167210, 4/4); Pachyonychia congenita (ORPHA:2309, frequent)
- KRT6A (keratin 6A): Pachyonychia congenita (ORPHA:2309, frequent)
- KRT6B (keratin 6B): pachyonychia congenita 2 (OMIM:167210, 4/4); Pachyonychia congenita (ORPHA:2309, frequent)
- ANTXR1 (ANTXR cell adhesion molecule 1): GAPO syndrome (OMIM:230740)
- TSC2 (TSC complex subunit 2): Tuberous sclerosis complex (ORPHA:805, occasional)
- MNX1 (motor neuron and pancreas homeobox 1): Currarino syndrome (ORPHA:1552, occasional)
- CDH3 (cadherin 3): congenital hypotrichosis with juvenile macular dystrophy (OMIM:601553, 1/1)
- IFNG (interferon gamma): Tuberous sclerosis complex (ORPHA:805, occasional)
- CTNND1 (catenin delta 1): Blepharo-cheilo-odontic syndrome (ORPHA:1997, occasional)
- PRDM10 (PR/SET domain 10): Birt-Hogg-Dubé syndrome (ORPHA:122, occasional)
- TSC1 (TSC complex subunit 1): Tuberous sclerosis complex (ORPHA:805, occasional)
- PSENEN (presenilin enhancer, gamma-secretase subunit): Dowling-Degos disease (ORPHA:79145, very rare)
- CDH1 (cadherin 1): Blepharo-cheilo-odontic syndrome (ORPHA:1997, occasional)
- POFUT1 (protein O-fucosyltransferase 1): Dowling-Degos disease (ORPHA:79145, very rare)
- FLCN (folliculin): Birt-Hogg-Dubé syndrome (ORPHA:122, occasional)

Further genes annotated to more specific terms (1):
EXTL3

Phenotype: Epidermoid cyst
Nontender, round and firm, but slightly compressible, intradermal or subcutaneous cyst measuring 0.5-5 cm in diameter. Epidermal cysts are intradermal or subcutaneous tumors, grow slowly and occur on the face, neck, back and scrotum. They usually appear at or around puberty, and as a rule an affected individual has one solitary or a few cysts. A central, dark comedone opening (punctum) may be present.
Identifier: HP:0200040
Synonyms: Epidermal cyst; Epidermal inclusion cyst; Infundibular cyst; Keratin cyst
Parent terms: is a Cutaneous cyst
Child terms with annotated genes: Cyst of the eyelid (1)
